# R8stR

Organism: Caenorhabditis elegans
Source: Alliance of Genome Resources curated wild-type expression

Male sensory rays, structural cell

Genes expressed here (5):
- mab-7 (Protein male abnormal 7): (Nematoda Life Stage, in situ reporter) PMID:17959165
- ram-5 (ZP domain-containing protein): (Nematoda Life Stage, in situ reporter) PMID:10899109
- sin-3 (Paired amphipathic helix protein sin-3): (Nematoda Life Stage, in situ reporter) PMID:17506990
- srd-1 (Serpentine receptor class delta-1): (Nematoda Life Stage, in situ reporter) PMID:7585938
- unc-130 (Forkhead box protein unc-130): (Nematoda Life Stage, in situ reporter) PMID:11018016

Identifier: WBbt:0003972
Parent terms: is a post-embryonic cell; is a ray structural cell; part of ray 8 right
